PMC3218055__F3
Homo sapiens, Harmonizome dataset PFOCR Pathway Figure Associations 2024

Proteomic Signatures of Human Oral Epithelial Cells in HIV-Infected Subjects (Pathway Figure Optical Character Recognition, )

Study: PMC3218055
Link: https://pfocr.wikipathways.org/figures/PMC3218055__F3.html
Set type: pathway
Association: protein-pathway associations extracted from figures in published literature
Measurement: association by literature curation

Genes (14):
- VIM (vimentin)
- MTPN (myotrophin)
- DNAJC7 (DnaJ heat shock protein family (Hsp40) member C7)
- PEBP1 (phosphatidylethanolamine binding protein 1)
- CRABP2 (cellular retinoic acid binding protein 2)
- LIMA1 (LIM domain and actin binding 1)
- EZR (ezrin)
- CALR (calreticulin)
- AHSG (alpha 2-HS glycoprotein)
- GSN (gelsolin)
- PRMT5 (protein arginine methyltransferase 5)
- PRDX1 (peroxiredoxin 1)
- NSF (N-ethylmaleimide sensitive factor, vesicle fusing ATPase)
- SNCG (synuclein gamma)
